# RAB11FIP2

Organism: Homo sapiens
Source: Harmonizome dataset Pathway Commons Protein-Protein Interactions
Set type: interacting protein
Association: protein-protein associations from low-throughput or high-throughput protein-protein interaction data
Measurement: association by data aggregation

RAB11 family interacting protein 2 (class I).  (NCBI Entrez Gene Database, 22841)

Genes (182):
ABLIM1, AFDN, AGAP3, AKT1S1, AMPD2, AP2A1, AQP2, ARAF, ARHGEF2, BAD, BAIAP2, BCAR1, BLTP3B, BRAF, C1QBP, CAMKK1, CBL, CCDC6, CDC25C, CDC42EP1, CDK16, CDK17, CDK18, CEP170, CEP170B,
CEP250, CGN, CLASP1, CLASP2, CRTC1, CRTC2, CRTC3, CSNK1A1, CXCR2, CYFIP2, CYLD, DCAF7, DDX6, DENND1A, DENND4A, DENND4C, DMTN, DOCK11, EDC3, EHD1, EIF4E2, EPB41L3, EPS15, EXO1, FAM53C,
FOXO3, GAPVD1, GARRE1, GIGYF1, GIGYF2, GRIP1, HDAC4, HDAC5, HDAC7, HGS, HSPA8, IRS2, IRS4, ITSN1, KIAA0930, KIAA1671, KIF1B, KIF1C, KIF23, KIF5B, KLC1, KLC2, KLC3, KLC4, KSR1,
LARP1, LIMA1, LMO7, LRRK2, LSR, LUZP1, MAP2K1, MAP2K2, MAP3K2, MARK1, MARK2, MARK3, MAST2, MAST3, MTMR12, MTREX, MYO5B, NADK, NAV1, NCKAP1, NCKIPSD, NELFA, NELFB, NF1, OSBPL3,
PAK4, PARD3, PARP8, PDZD11, PFKFB2, PHLDB2, PI4KB, PIK3C2A, PKP2, PLEKHA5, PLEKHA7, PPFIA1, PPFIBP1, PPM1H, PPP2R5D, PRKCI, PTPN13, PTPN14, PUM1, R3HDM1, R3HDM2, RAB11A, RAB11B, RAB11FIP1, RAB11FIP4,
RAB11FIP5, RAB25, RABEP1, RAF1, RALGPS2, RAPGEF6, RASAL2, RASSF8, REEP1, REEP4, REPS1, RICTOR, RTKN, SACK1B, SAMD4A, SAMD4B, SH3PXD2A, SH3RF1, SH3RF3, SHKBP1, SHROOM2, SHROOM3, SIPA1L3, SLC25A6, SORBS1,
SORBS2, SRGAP2, STAM, STK3, TANC2, TBC1D1, TBC1D22A, TBC1D22B, TBC1D4, TBC1D5, TIAM1, TP53BP2, TPD52L1, TRIM32, TRIP11, TSC1, TSC2, TTC28, USP54, USP8, VAMP8, VIPAS39, VPS33B, WNK1, YWHAB,
YWHAE, YWHAG, YWHAH, YWHAQ, YWHAZ, ZCCHC8, ZFP36L2

Link: http://www.ncbi.nlm.nih.gov/gene/22841
